phospholipase activator activity
Macaca mulatta, Gene Ontology annotations

Binds to and increases the activity of a phospholipase, an enzyme that catalyzes of the hydrolysis of a glycerophospholipid.

Identifier: GO:0016004
Parent terms: is a lipase activator activity
Child terms with annotated genes: phospholipase A2 activator activity (1); phospholipase C activator activity (3); phospholipase D activator activity (1)
Aspect: molecular function
Evidence codes: IBA biological aspect of ancestor; IEA electronic annotation; ISS sequence or structural similarity

Genes annotated directly (2):
- APOC2 (apolipoprotein C2): enables, IBA
- CCL3 (chemokine (C-C motif) ligand 3): enables, ISS

Genes annotated directly: enables, IEA (7):
PDPK1 BTK CCL5 SRC CCL8 LCK FYN

Further genes annotated to more specific terms (5):
- ARL1 (ADP ribosylation factor like GTPase 1)
- HRAS (HRas proto-oncogene, GTPase)
- PDGFRA (platelet derived growth factor receptor alpha)
- PDGFRB (platelet derived growth factor receptor beta)
- PLAA (phospholipase A2 activating protein)
